# prothoracic coxa-trochanter joint

Organism: Drosophila melanogaster
Source: Alliance of Genome Resources curated wild-type expression

The joint between the distal end of the prothoracic coxa and the proximal end of the trochanter. This joint is located dorsally, with the fossa (socket) of being part of the coxa and the condyle (ball) part of trochanter.

Genes expressed here (1):
- Tmc (Transmembrane channel-like): (adult stage, in situ reporter) PMID:27478019

Identifier: FBbt:00007661
Synonyms: distal joint of prothoracic coxa; GTr; proximal joint of prothoracic trochanter; T1 JTr
Parent terms: is a coxa-trochanter joint; part of prothoracic leg
